# Potassium Aggravated Myotonia

Organism: Homo sapiens
Source: Rat Genome Database disease ontology annotations
Evidence codes: EXP inferred from experiment; IAGP association of genotype and phenotype

Genes annotated directly (2):
- SCN4A (sodium voltage-gated channel alpha subunit 4): EXP from CTD PMID:16832098; IAGP from ClinVar; IAGP from OMIM; 26 more
- GH-LCR: IAGP from ClinVar; IAGP from ClinVar PMID:10366610

Identifier: DOID:9005884
Synonyms: myotonia congenita, acetazolamide-responsive; Myotonia congenita, atypical; MYOTONIA CONGENITA, ATYPICAL, ACETAZOLAMIDE-RESPONSIVE; myotonia fluctuans; myotonia permanens; SODIUM CHANNEL MUSCLE DISEASE
Parent terms: is a myotonia congenita
